# C34F6.9 (USP domain-containing protein) (part 2 of 2)

Organism: Caenorhabditis elegans
Source: GTRD 18.06
Method: at least one ChIP-seq meta-cluster of the factor in the promoter, -1000 to +100 bp from the transcription start site

Bound genes, continued:
ldh-1, ldp-1, lec-1, lec-4, lelo-4, lem-2, lem-3, lem-4, lep-2, let-391, let-49, let-607, let-630, let-70, let-711, let-716, let-754, let-858, let-99, letm-1, lev-9, lex-1, lgc-46, lgg-1, lgg-2,
lgg-3, lhgd-1, lias-1, lid-1, lido-7, lig-1, lig-4, lin-13, lin-15B, lin-23, lin-28, lin-35, lin-36, lin-38, lin-40, lin-46, lin-49, lin-5, lin-53, lin-54, lin-61, lin-7, lin-9, linc-108, linc-11,
linc-118, linc-126, linc-143, linc-153, linc-2, linc-22, linc-27, linc-33, linc-50, linc-54, linc-60, linc-73, linc-78, linc-8, linc-81, linc-82, linc-91, linc-92, lipt-1, lir-3, lis-1, lit-1, LLC1.120, lmd-1, lmd-2,
lmd-3, lmp-1, lmtr-3, lnp-1, lntl-1, lpd-2, lpd-3, lpd-6, lpd-7, lpd-9, lrk-1, lron-10, lrpr-1, lsl-1, lsm-1, lsm-5, lst-5, lst-6, lsy-13, lsy-2, luc-7L3, M01E5.4, M01E5.8, M01E5.t1, M01F1.4,
M01G5.1, M01H9.3, M02B7.2, M02D8.3, M03C11.3, M04B2.4, M04F3.4, M106.6, M110.3, M117.11, M117.12, M142.5, M163.11, M163.14, M163.19, M163.20, M18.11, M18.12, M18.6, M28.13, M57.1, M57.t1, M7.15, M7.8, M70.5,
M88.10, maa-1, mab-20, maco-1, madd-3, madf-11, madf-2, madf-8, maea-1, mafr-1, mag-1, mak-2, malt-1, mam-2, manf-1, mans-3, maph-1.1, maph-9, marb-1, marc-6, mars-1, mask-1, mat-1, math-33, mbd-2,
mbf-1, mbk-1, mbk-2, mboa-7, mccc-1, mcd-1, mce-1, mcm-10, mcm-2, mcm-3, mcm-3AP, mcm-4, mcm-5, mcrs-1, mctp-1, mcu-1, mdf-2, mdh-1, mdh-2, mdl-1, mdt-1.2, mdt-18, mdt-19, mdt-22, mdt-6,
mdt-9, mec-6, mecr-1, mei-1, meic-1, mekk-3, mel-26, mel-28, mel-46, melo-1, melo-2, memb-1, mes-2, mes-6, met-1, metl-1, metl-2, mett-10, mev-1, mex-1, mfap-1, mff-2, mfsd-13.1, mgrn-1, mib-1,
mics-1, micu-1, micu-3, mif-1, mif-3, mif-4, mig-38, mig-5, miga-1, mir-124, mir-1831, mir-2, mir-2207, mir-2213, mir-2214, mir-2216, mir-2218.1, mir-229, mir-241, mir-253, mir-353, mir-354, mir-4936, mir-53, mir-54,
mir-55, mir-5549, mir-5595, mir-56, mir-64, mir-65, mir-66, mir-90, misc-1, mix-1, miz-1, mlc-5, mmad-1, mmcm-1, mnat-1, moa-2, moag-4, mob-3, mocs-1, mog-1, mog-3, mog-4, mog-7, mogs-1, mom-1,
mom-4, mpdu-1, mppa-1, mppb-1, mpz-5, mrck-1, mre-11, mrg-1, mrp-5, mrpl-1, mrpl-12, mrpl-15, mrpl-16, mrpl-17, mrpl-18, mrpl-19, mrpl-2, mrpl-20, mrpl-23, mrpl-28, mrpl-34, mrpl-35, mrpl-36, mrpl-37, mrpl-39,
mrpl-45, mrpl-47, mrpl-49, mrpl-55, mrpl-58, mrpl-9, mrpr-1, mrps-10, mrps-12, mrps-15, mrps-16, mrps-17, mrps-18B, mrps-21, mrps-24, mrps-25, mrps-28, mrps-31, mrps-35, mrps-6, mrps-7, mrps-9, mrt-2, msra-1, mstr-1,
mtch-1, mtcu-2, mtg-1, mtm-3, mtm-5, mtm-9, mtx-1, mut-15, mut-16, mut-7, mvb-12, myrf-1, myrf-2, mys-1, mys-4, nac-3, nap-1, nape-1, nasp-2, natb-1, natc-1, nath-10, nbet-1, ncap-1, ncs-2,
ncs-3, ndab-2, ndc-80, ndk-1, ndrr-2, ndua-13, ndua-5, ndua-7, ndua-8, ndub-3, ndub-7, ndub-8, nduc-2, nduf-11, nduf-2.2, nduf-7, nduf-9, ndus-8, nduv-2, nduv-3, ndx-6, ned-8, nefr-1, nep-26, nex-1,
nex-2, nfi-1, nfx-1, nfya-1, nfyc-1, ngat-1, nhl-2, nhl-3, nhr-104, nhr-117, nhr-119, nhr-134, nhr-135, nhr-142, nhr-154, nhr-182, nhr-190, nhr-228, nhr-256, nhr-32, nhr-35, nhr-40, nhr-47, nhr-48, nhr-49,
nhr-56, nhr-57, nhr-58, nhr-59, nhr-66, nhr-68, nhr-83, nhr-87, nhx-5, nifk-1, nipi-3, nkat-3, nkb-1, nkb-3, nmad-1, nmat-2, nmt-1, noca-2, nog-1, nol-10, nol-14, nol-16, nol-53, nol-56, nol-58,
nol-6, nola-3, nono-1, nop-1, nos-3, nosr-1, npp-1, npp-10, npp-11, npp-12, npp-13, npp-14, npp-15, npp-18, npp-19, npp-2, npp-20, npp-22, npp-23, npp-25, npp-3, npp-5, npp-6, npp-7, npp-8,
npp-9, npr-23, nprt-1, nra-2, nrde-2, nrde-4, nrsn-1, nrx-1, nse-4, nsf-1, nspc-17, nspf-1, nsph-1.2, nssp-60, nssp-71, nst-1, nstp-10, nsun-1, nsun-5, ntl-11, ntl-2.1, ntl-4, nuaf-1, nuaf-7, nucb-1,
nucl-1, num-1, nuo-1, nuo-2, nurf-1, nxf-1, nxt-1, nyn-2, oaz-1, oga-1, oig-5, ooc-5, orc-1, orc-3, orc-4, orc-5, osgn-1, ostb-1, ostf-4, otub-2, oxy-5, pab-1, pab-2, pabp-2, pafo-1,
pak-2, pals-22, pals-27, pan-1, panl-2, panl-3, paqr-1, paqr-2, par-2, par-3, par-5, pars-2, pas-1, pas-2, pas-3, pas-4, pas-5, pas-6, pas-7, pash-1, pat-10, pat-6, patr-1, pbrm-1, pbs-1,
pbs-2, pbs-3, pbs-4, pbs-7, pcaf-1, pcf-11, pch-2, pcm-1, pcmd-1, pcn-1, pcrg-1, pde-12, pde-4, pdhb-1, pdhk-2, pdi-1, pdi-3, pdi-6, pdp-1, pdr-1, pdtf-1, pek-1, pelo-1, pen-2, penr-1,
perm-3, pes-9, pfd-1, pfd-3, pfd-4, pfd-5, pfd-6, pfkb-1.1, pfs-2, pghm-1, pgk-1, pgm-1, phaf-1, phb-1, phb-2, phf-14, phf-34, phip-1, phka-1, phm-2, pho-11, picd-1, pid-3, pif-1, pifk-1A,
pifk-1B, pig-1, piga-1, pigb-1, pigm-1, piit-1, pinn-1, pir-1, pir-2, pisy-1, pix-1, pkc-3, pkhm-2, plc-4, pld-1, plp-1, plp-2, plrg-1, pmk-2, pmlr-1, pmp-3, pmpl-1, pms-2, pnn-1, pnpt-1,
pola-1, pold-1, pole-1, pole-4, polh-1, polk-1, polq-1, popl-1, popl-7, pot-1, ppcd-1, ppfr-1, ppfr-4, ppgn-1, pph-4.1, pph-4.2, pph-5, ppk-1, ppk-3, ppm-1.A, ppm-1.D, ppm-1.G, ppm-1.H, ppm-2, pptr-2,
pqbp-1.1, pqbp-1.2, pqn-20, pqn-21, pqn-27, pqn-39, pqn-41, pqn-51, pqn-53, pqn-59, pqn-70, pqn-80, pqn-87, praf-3, prcc-1, prel-3, pri-1, pri-2, prmt-1, pro-3, prp-17, prp-18, prp-19, prp-21, prp-31,
prp-4, prp-40, prp-8, prp-9, prpf-4, prx-19, psf-1, psf-2, psf-3, psme-4, ptl-1, ptp-2, ptrn-1, puf-12, puf-9, pus-1, pyc-1, pyr-1, R01B10.2, R01B10.7, R01H2.8, R01H5.2, R01H5.t1, R02D3.8, R02F2.1,
R03G5.6, R03G8.4, R03H10.6, R04A9.t1, R04D3.t2, R04D3.t3, R04E5.8, R04F11.2, R04F11.5, R05D7.2, R05F9.14, R05F9.9, R05G6.4, R05G6.5, R05H5.3, R06C1.10, R06C1.4, R06C1.8, R06F6.12, R06F6.8, R07B7.20, R07E4.3, R07E4.5, R07E5.16, R07E5.17,
R07E5.7, R07G3.14, R08D7.4, R08D7.8, R106.8, R10D12.13, R10E11.10, R10E4.1, R11.t1, R11.t2, R11.t3, R11A8.1, R11E3.1, R11H6.2, R11H6.5, R12C12.13, R12C12.6, R12C12.8, R12E2.13, R12E2.17, R13A5.16, R13G10.5, R148.3, R151.11, R151.12,
R160.11, R166.2, R186.3, R186.8, R53.11, R53.4, R53.9, R74.11, R74.7, rab-1, rab-11.1, rab-14, rab-18, rab-19, rab-3, rab-39, rab-5, rab-7, rab-8, rabi-1, rabn-5, rack-1, rad-23, rad-51, rad-54.L,
rad-54.L2, rad-8, rae-1, ragc-1, ran-1, ran-3, ran-4, ran-5, rars-1, rbbp-5, rbc-2, rbd-1, rbf-1, rbg-1, rbg-2, rbg-3, rbm-12, rbm-25, rbm-28, rbm-3.1, rbm-3.2, rbm-39, rbm-42, rbm-5, rbm-7,
rbmx-2, rbpl-1, rbr-2, rbx-1, rcat-1, rcor-1, rcq-5, rde-10, rde-12, rde-2, rde-3, rde-4, rde-8, rec-1, reps-1, rer-1, rfc-1, rfc-2, rfc-4, rfgp-2, rfl-1, rfp-1, rft-2, rga-1, rga-4,
rga-8, rgef-1, rgs-1, rgs-5, rha-1, rha-2, rheb-1, rib-2, ribo-1, ric-19, ric-3, ric-7, rict-1, rike-1, ril-2, riok-1, rme-1, rme-4, rme-8, rncs-1, rnf-1, rnf-121, rnh-1.0, rnh-2, rnp-6,
rnr-1, rom-4, rom-5, romo-1, row-1, rpa-1, rpa-2, rpac-19, rpb-10, rpb-11, rpb-12, rpb-3, rpb-4, rpb-5, rpb-6, rpb-7, rpb-8, rpc-1, rpia-1, rpl-10a, rpl-10L, rpl-11.1, rpl-11.2, rpl-12, rpl-13,
rpl-14, rpl-15, rpl-17, rpl-18, rpl-18A, rpl-19, rpl-21, rpl-22, rpl-23, rpl-23A.2, rpl-24, rpl-26, rpl-27A, rpl-28, rpl-29, rpl-3, rpl-30, rpl-31, rpl-32, rpl-34, rpl-35, rpl-35A, rpl-36, rpl-36A, rpl-37.1,
rpl-37A, rpl-38, rpl-39, rpl-4, rpl-41.2, rpl-5, rpl-6, rpl-7, rpl-7A, rpl-8, rpl-9, rplp-0, rplp-2.1, rplp-2.2, rpn-1, rpn-11, rpn-12, rpn-13, rpn-2, rpn-3, rpn-5, rpn-6.1, rpn-7, rpn-8, rpn-9,
rpoa-1, rpoa-12, rpr-1, rps-10, rps-11, rps-12, rps-13, rps-14, rps-15, rps-15A, rps-17, rps-18, rps-19, rps-2, rps-20, rps-21, rps-23, rps-24, rps-25, rps-26, rps-27, rps-27A, rps-28, rps-29, rps-3,
rps-3A, rps-4, rps-5, rps-6, rps-7, rps-8, rps-9, rpsa-1, rpt-1, rpt-2, rpt-3, rpt-4, rpt-5, rrf-3, rrp-1, rrsr-1, rsa-1, rsa-2, rsd-3, rsf-1, rskn-1, rsl-24D1, rsp-1, rsp-2, rsp-3,
rsp-5, rsp-6, rsp-7, rsp-8, rsr-1, rsr-2, rsu-1, rtfo-1, rund-1, ruvb-1, ruvb-2, sac-2, sacm-1L, sahd-1, sam-4, sams-3, san-1, sap-140, sar-1, sars-2, sart-3, sas-4, sas-5, sas-6, sax-1,
sax-2, sax-7, sbt-1, scav-3, scc-1, scc-2, scc-3, sco-1, scpl-3, scpr-1, scyl-1, sdc-1, sdc-3, sde-2, sdha-1, sdhb-1, sdhd-1, sds-22, sdz-1, sdz-35, sec-12, sec-15, sec-16A.1, sec-16A.2, sec-22,
sec-23, sec-24.1, sec-3, sec-5, sec-61.A, sec-61.B, sec-61.G, sec-62, seip-1, sek-3, sel-10, sel-5, sel-9, sep-1, serp-1.1, serp-1.2, set-10, set-16, set-17, set-21, set-26, set-3, set-4, set-6, sftb-1,
sftb-2, sftb-6, sftd-3, sfxn-1.2, sfxn-5, sgt-1, shc-1, sike-1, simr-1, sin-3, sip-1, sir-2.1, sir-2.2, ska-1, ska-3, skih-2, skpt-1, skr-1, skr-16, slc-25A32, slc-25A42, slc-25A46, slc-30A9, slc-36.1, slc-36.4,
slc-46A, sld-2, slmp-1, slr-2, slrp-1, sls-2.1, sls-2.2, sls-2.4, sls-2.8, sls-2.9, sluh-7, sly-1, smap-1, smc-3, smc-4, smc-5, smc-6, smg-1, smg-2, smg-5, smg-8, smgl-1, smgl-2, smo-1, smr-1,
smrd-1, sms-2, smu-1, smu-2, smy-2, sna-2, sna-3, snap-1, snb-1, snf-6, snfc-5, sng-1, snn-1, snpc-1.1, snpc-3.4, snpc-4, snpn-1, snr-1, snr-2, snr-3, snr-4, snr-6, snr-7, snrp-3, snrp-40.1,
snt-2, snt-4, snu-13, snu-23, snu-66, snx-1, snx-13, snx-3, sod-1, sod-2, sop-2, sop-3, sorf-1, spas-1, spat-1, spat-2, spc-1, spcs-2, spcs-3, spd-1, spd-2, spd-5, spdl-1, spds-1, spe-36,
spe-39, spe-48, spe-6, spg-7, spgt-1, spig-12, spig-18, spin-4, spk-1, spn-4, spot-1, spr-1, spr-2, spr-4, spt-16, sqd-1, sql-1, sqv-1, sqv-3, sqv-6, srd-4, srdf-3, sre-1, sre-23, srh-16,
srh-2, srh-89, sri-5, srm-3, srp-7, srpa-68, srpr-1.1, srr-10, ssb-1, ssl-1, ssup-72, sta-1, stau-1, stdh-1, sti-1, stip-1, stl-1, stn-1, str-12, str-253, strl-1, strm-1, sucl-1, suco-1, sup-1,
sup-35, sup-36, sup-39, sup-46, sup-5, sup-6, sup-7, sup-9, supr-1, sur-2, sut-2, sut-6, svh-5, swd-2.2, swp-1, sws-1, swsn-1, swsn-2.2, swsn-3, swsn-6, swsn-9, swt-4, syd-2, syf-1, syf-2,
syf-3, sym-3, sym-4, symk-1, sys-1, syx-16, syx-5, szy-20, T01B10.10, T01B4.7, T01B4.t1, T01B7.5, T01C8.9, T01G1.2, T01G1.6, T01G1.7, T01H3.3, T01H3.8, T02C12.8, T02E1.2, T03A1.5, T03F1.12, T03F7.14, T03F7.8, T03G6.5,
T04A8.17, T04A8.8, T04C12.18, T04C12.24, T04C12.27, T04C12.29, T04F8.2, T05A8.9, T05H10.1, T06C12.16, T06D8.11, T06D8.12, T06D8.17, T06D8.9, T06E6.1, T06E8.2, T06E8.4, T06G6.13, T06G6.15, T06H11.17, T06H11.18, T06H11.t2, T07A9.12, T07A9.15, T07D3.12,
T07D4.5, T07E3.3, T07E3.4, T07F10.3, T07F8.4, T07H6.t2, T08A9.16, T08B2.13, T08B2.t1, T08G11.9, T09A5.15, T09A5.18, T09B4.8, T09B9.4, T09F3.4, T10B11.6, T10B5.13, T10B5.3, T10B5.4, T10D4.6, T10E9.2, T10E9.8, T11F1.10, T11G6.2, T11G6.4,
T11G6.5, T12A7.12, T12A7.6, T12B5.16, T12G3.11, T13F2.6, T13H2.6, T13H2.8, T14B4.3, T14B4.8, T14F9.13, T14F9.2, T14F9.t1, T14G11.1, T14G8.3, T15B7.15, T19A5.13, T19A5.8, T19A6.1, T19B4.8, T19B4.9, T19C3.11, T19E7.25, T19E7.26, T19E7.29,
T20B12.3, T20D4.13, T20F7.1, T21B10.4, T21B4.18, T21B4.t1, T21E3.2, T22A3.11, T22A3.t1, T22C1.1, T22C1.11, T22C1.12, T22C1.17, T22D1.3, T22F3.2, T23B12.6, T23F11.10, T23F6.3, T23G11.11, T23G11.12, T23H2.3, T24A11.7, T24A11.8, T24B8.12, T24B8.22,
T24B8.7, T24D1.2, T24D1.6, T24G10.2, T24H10.1, T24H10.11, T24H10.4, T24H7.6, T25C12.6, T25C12.7, T25E4.3, T25E4.t1, T25G3.3, T26A8.6, T26C11.10, T26C11.4, T26C11.9, T26E3.13, T26E3.4, T26G10.1, T27A3.12, T27A3.9, T27A8.8, T27D1.4, T27E4.1,
T27E4.12, T27E4.22, T27E9.2, T27F2.6, T28B11.1, T28B11.12, T28B11.13, T28B11.14, T28B11.17, T28B11.18, T28B11.20, T28B4.14, T28B4.t1, T28B8.1, T28C12.12, T28D6.5, T28D6.6, T28D9.1, T28D9.11, T28D9.13, T28F2.2, T28F3.5, T28F4.1, tac-1, taf-10,
taf-11.3, taf-12, taf-3, taf-4, taf-5, taf-6.2, taf-7.2, taf-8, tag-123, tag-124, tag-131, tag-243, tag-266, tag-267, tag-280, tag-281, tag-294, tag-296, tag-30, tag-322, tag-325, tag-340, tag-342, tag-65, tag-72,
tag-77, tank-1, tars-1, tasp-1, tba-2, tbb-1, tbb-6, tbc-1, tbc-11, tbc-14, tbc-18, tbc-20, tbc-3, tbcd-1, tbck-1, tbg-1, tcab-1, tcer-1, tctn-1, tdp-1, tdpt-1, teg-1, tent-5, tfg-1, tftc-1,
tgn-38, tgs-1, thoc-3, thoc-5, thoc-7, thum-1, tiar-1, tiar-2, tif-1A, tim-1, timm-17B.1, timm-23, tin-13, tin-44, tin-9.1, tin-9.2, tipn-1, tir-1, tlf-1, tmbi-4, tmed-1, tmed-10, tmem-107, tnt-2, toc-1,
toca-1, tofu-1, tom-1, tomm-20, tomm-40, tomm-7, tomm-70, top-2, tos-1, tost-1, tpan-1, tpp-2, trap-1, trap-2, trap-3, trap-4, tre-1, tres-1, tric-1B.2, trm-1, trm-2A, trmt-10A, trpp-10, trpp-9, trr-1,
trxr-1, try-3, try-5, tsn-1, tsp-12, tsp-21, tspo-1, tsr-2, ttb-1, ttc-37, ttc-4, ttc-5, ttc-7, ttll-4, ttr-36, ttr-41, ttr-45, tts-1, tts-2, ttx-7, tub-2, tufm-1, tufm-2, twf-2, twk-2,
twk-5, txbp-3, txdc-9, txt-14, txt-19, uba-1, uba-2, uba-5, ubc-12, ubc-18, ubc-19, ubc-21, ubc-22, ubc-25, ubc-3, ubc-6, ubc-7, ubc-9, ubh-4, ubl-5, ubq-1, ubq-2, ubql-1, ubr-4, ubr-5,
ubxn-1, ubxn-2, ubxn-3, ubxn-6, ucr-1, ucr-2.1, ucr-2.2, uev-1, ufbp-1, ufd-2, ufd-3, ufm-1, uggt-1, umps-1, unc-108, unc-11, unc-112, unc-115, unc-116, unc-119, unc-120, unc-14, unc-16, unc-18, unc-23,
unc-24, unc-26, unc-33, unc-36, unc-37, unc-38, unc-40, unc-42, unc-45, unc-50, unc-59, unc-60, unc-61, unc-69, unc-73, unc-76, unc-80, unc-85, unc-89, unc-94, uncp-18, upp-1, uri-1, urm-1, use-1,
usip-1, usp-14, usp-3, usp-39, usp-4, usp-48, usp28, utp-20, utx-1, uvs-1, vab-10, vang-1, vbh-1, VC5.2, vdac-1, VF15C11L.1, VF15C11L.2, VF23B12L.1, vha-1, vha-10, vha-12, vha-13, vha-14, vha-15, vha-16,
vha-19, vha-3, vha-8, vha-9, vig-1, viln-1, vnut-1, vpr-1, vps-15, vps-2, vps-24, vps-25, vps-26, vps-28, vps-32.1, vps-33.1, vps-33.2, vps-35, vps-37, vps-4, vps-45, vps-51, vps-60, vps-72, vtip-1,
W01G7.4, W01H2.11, W02B3.3, W02B3.8, W02B8.11, W02B8.12, W02C12.4, W02D9.2, W02H5.11, W02H5.17, W02H5.2, W03A5.2, W03B1.9, W03C9.11, W03C9.5, W03C9.t1, W03F8.4, W03F9.1, W03F9.2, W03G11.t1, W03H9.2, W04A8.1, W04A8.2, W04B5.3, W04B5.5,
W04C9.2, W04C9.4, W04C9.6, W04D2.10, W04D2.14, W04D2.4, W04D2.7, W05B2.8, W05B5.1, W05H12.1, W05H12.2, W05H9.4, W06B11.7, W06B11.8, W06B11.9, W06H8.15, W07E6.5, W08E12.7, W08E3.4, W08G11.6, W09C5.1, W09D6.10, W09D6.t1, W09D6.t2, W09G10.t1,
W09G10.t2, W09G10.t3, W09G3.8, wac-1.1, wah-1, wapl-1, WBGene00010429, WBGene00016041, WBGene00017915, WBGene00021803, WBGene00195249, wbp-11, wbp-4, wdr-20, wdr-23, wdr-46, wdr-48, wdr-5.2, wdr-5.3, wee-1.3, wht-3, wip-1, wrb-1, wrm-1, wshc-2,
wshc-4, wve-1, xbp-1, xbx-6, xnd-1, xpa-1, xpo-1, xpo-2, xpo-3, xpo-7, xrep-4, Y104H12D.2, Y105C5A.1268, Y105C5A.1272, Y105C5B.19, Y105E8A.20, Y105E8A.40, Y105E8B.14, Y105E8B.15, Y105E8B.7, Y106G6D.5, Y106G6G.2, Y106G6H.16, Y110A2AR.1, Y110A7A.23,
Y110A7A.24, Y110A7A.9, Y111B2A.25, Y116A8B.1, Y116A8C.30, Y116A8C.9, Y119C1A.1, Y119C1B.10, Y119D3B.12, Y11D7A.10, Y15E3A.13, Y15E3A.8, Y17D7C.3, Y17G7B.18, Y17G9B.5, Y22D7AL.10, Y22D7AR.2, Y23H5A.9, Y24D9A.10, Y24D9A.6, Y24D9A.7, Y24D9A.9, Y24F12A.1, Y25C1A.8, Y32G9A.13,
Y32G9A.2, Y32H12A.8, Y34B4A.15, Y34B4A.7, Y34D9A.3, Y34D9A.8, Y37A1B.334, Y37A1B.t1, Y37B11A.3, Y37E11AL.3, Y37E11AM.2, Y37E11C.3, Y37E3.20, Y37E3.21, Y37E3.22, Y37E3.27, Y37E3.29, Y37F4.6, Y38A10A.10, Y38A10A.7, Y38A10A.8, Y38C1AA.1, Y38C1BA.1, Y38E10A.22, Y38E10A.24,
Y38E10A.30, Y38E10A.33, Y38E10A.t1, Y38F2AL.10, Y38F2AL.12, Y38F2AL.8, Y38F2AR.14, Y38F2AR.16, Y38H6C.9, Y39A1A.10, Y39A1A.21, Y39A1A.22, Y39A1A.28, Y39A1A.29, Y39A1A.t1, Y39A3CL.3, Y39A3CL.4, Y39B6A.13, Y39B6A.3, Y39B6A.34, Y39B6A.37, Y39B6A.43, Y39B6A.74, Y39E4B.10, Y39E4B.6,
Y39G10AR.11, Y39G10AR.9, Y39G8B.2, Y40B1B.7, Y41C4A.11, Y41C4A.17, Y41C4A.23, Y41C4A.24, Y41C4A.9, Y41D4A.4, Y41D4A.6, Y41D4B.1, Y41D4B.4, Y41E3.1, Y41E3.459, Y41E3.7, Y41E3.8, Y43B11AR.7, Y43E12A.6, Y43F4B.10, Y43F8B.2, Y43F8C.22, Y43F8C.3, Y43F8C.7, Y44A6C.1,
Y44A6C.4, Y44E3A.1, Y45F10D.7, Y45G12B.2, Y45G5AM.11, Y46E12BL.2, Y46E12BL.9, Y46G5A.18, Y46G5A.40, Y47D3A.1, Y47D3A.14, Y47G6A.14, Y47G6A.3, Y47H9C.14, Y47H9C.8, Y48A6B.3, Y48A6C.4, Y48C3A.20, Y48C3A.25, Y48G10A.2, Y48G1C.12, Y48G8AL.17, Y48G8AL.18, Y49A10A.2, Y49E10.16,
Y49E10.21, Y49E10.32, Y49E10.34, Y49E10.36, Y49E10.t1, Y49F6B.2, Y49F6B.8, Y4C6B.3, Y4C6B.98, Y4C6B.t1, Y50D4A.1, Y50D4A.4, Y50D4A.5, Y50D4C.10, Y50D4C.9, Y50D7A.8, Y51A2D.28, Y51H4A.939, Y51H7BR.9, Y51H7BR.t1, Y51H7C.3, Y51H7C.7, Y52B11A.10, Y52B11A.19, Y52B11A.3,
Y53C12A.3, Y53C12B.1, Y53F4B.11, Y53F4B.45, Y53F4B.47, Y53F4B.48, Y53F4B.54, Y53F4B.9, Y53G8AM.8, Y53G8AR.6, Y53G8AR.8, Y54E10A.10, Y54E10A.11, Y54E10BR.2, Y54E2A.4, Y54E5B.2, Y54F10AL.1, Y54F10BM.13, Y54F10BM.9, Y54G11A.17, Y54G11A.2, Y54G11A.7, Y54G2A.40, Y54G2A.58, Y54G2A.61,
Y54G2A.63, Y54G2A.73, Y54G9A.17, Y55B1AR.2, Y55D9A.2, Y55F3AM.13, Y55F3AM.9, Y55F3AR.2, Y55F3BR.1, Y55F3BR.11, Y55F3BR.15, Y55F3BR.17, Y55F3BR.19, Y55F3BR.9, Y56A3A.31, Y56A3A.33, Y57A10A.29, Y57A10A.38, Y57E12AL.1, Y57E12AL.6, Y57G11C.22, Y57G11C.3, Y57G11C.33, Y58A7A.3, Y58A7A.5,
Y59A8B.12, Y59A8B.24, Y59A8B.37, Y59C2A.2, Y59C2A.3, Y59E1B.5, Y59E1B.t2, Y59E9AL.36, Y61A9LA.10, Y61A9LA.3, Y62E10A.20, Y62F5A.12, Y65B4A.8, Y66D12A.10, Y66D12A.21, Y66D12A.7, Y67D2.2, Y67D2.5, Y67D8C.16, Y67H2A.2, Y69A2AR.18, Y69A2AR.39, Y69E1A.9, Y69H2.15, Y69H2.7,
Y71A12B.18, Y71A12B.30, Y71A12B.31, Y71F9AL.19, Y71F9AL.21, Y71F9AL.9, Y71F9AM.7, Y71F9B.6, Y71G12A.4, Y71G12B.10, Y71G12B.13, Y71G12B.30, Y71G12B.35, Y71G12B.37, Y71G12B.44, Y71H2AM.20, Y71H2AM.3, Y71H2AM.6, Y71H2B.8, Y73B6BL.29, Y73C8B.2, Y73E7A.1, Y73E7A.5, Y73E7A.6, Y73F8A.12,
Y73F8A.13, Y73F8A.5, Y73F8A.t4, Y74C9A.6, Y75B12B.16, Y75B8A.18, Y75B8A.19, Y75B8A.23, Y75B8A.31, Y75B8A.7, Y76B12C.6, Y77E11A.7, Y7A9D.62, Y7A9D.63, Y7A9D.65, Y7A9D.66, Y7A9D.t2, Y7A9D.t3, Y81G3A.1, Y82E9BR.19, Y82E9BR.27, Y82E9BR.3, Y82E9BR.30, Y87G2A.1, Y87G2A.16,
Y87G2A.18, Y87G2A.25, Y92H12A.5, Y92H12A.8, Y92H12A.t1, Y92H12BM.1, Y92H12BR.2, Y92H12BR.3, Y94H6A.3, Y94H6A.5, Y97E10AL.4, Y97E10AR.1, Y97E10AR.3, Y97E10AR.6, Y97E10C.1, yif-1, yju-2, zak-1, ZC13.1, ZC21.10, ZC239.6, ZC247.2, ZC247.6, ZC328.5, ZC434.4,
ZC443.3, ZC443.8, ZC477.15, ZC477.3, ZC477.4, ZC506.1, ZC581.9, ZC8.6, zfp-1, zfp-2, zfp-3, zfr-1, zhit-1, zig-7, zip-1, zip-2, zip-4, zip-9, zipt-1, zipt-11, zipt-9, ZK1010.10, ZK1098.2, ZK1098.3, ZK1127.5,
ZK1236.5, ZK1248.15, ZK1248.19, ZK1290.22, ZK1290.5, ZK1307.8, ZK1320.13, ZK1320.9, ZK154.4, ZK154.5, ZK154.6, ZK154.8, ZK154.t3, ZK20.8, ZK20.9, ZK265.10, ZK287.11, ZK287.12, ZK287.7, ZK418.5, ZK484.10, ZK484.9, ZK512.2, ZK512.4, ZK512.8,
ZK524.4, ZK563.8, ZK563.t1, ZK593.13, ZK593.14, ZK622.4, ZK622.8, ZK622.t1, ZK632.10, ZK632.11, ZK632.4, ZK637.14, ZK643.2, ZK643.5, ZK643.9, ZK652.15, ZK688.5, ZK688.7, ZK697.16, ZK795.2, ZK795.3, ZK822.t1, ZK829.13, ZK829.7, ZK858.6,
ZK945.12, ZK945.13, ZK970.10, ZK970.11, ZK973.1, ZK973.11, ZK973.8, ZK994.7, ZK994.t2, znf-207, znf-598, znf-706, zoo-1, ztf-17, ztf-27, ztf-3, ztf-7, ztf-9, zwl-1, zyg-1, zyg-9
